Organism: Homo sapiens
Source: miEAA, miRTarBase mature

microRNAs (3):
- hsa-miR-145-5p
- hsa-miR-155-5p
- hsa-miR-31-3p

microRNA set: ARL6IP5
